Phenotype: Linear nevus sebaceous
Organism: Homo sapiens
Source: Human Phenotype Ontology gene annotations
A type of nevus sebaceous with a linear form, raised borders and yellowish color.
Identifier: HP:0010817
Parent terms: is a Nevus sebaceous

Genes with this phenotype in their diseases (3):
- HRAS (HRas proto-oncogene, GTPase): linear nevus sebaceous syndrome (OMIM:163200); Phakomatosis pigmentokeratotica (ORPHA:2874, very frequent)
- KRAS (KRas proto-oncogene, GTPase): linear nevus sebaceous syndrome (OMIM:163200)
- NRAS (NRAS proto-oncogene, GTPase): linear nevus sebaceous syndrome (OMIM:163200)
